Organism: Homo sapiens
Source: miEAA, GO Annotations indirect mature

microRNAs (31):
hsa-miR-330-5p, hsa-miR-1183, hsa-miR-3161, hsa-miR-4280, hsa-miR-499a-5p, hsa-miR-2054, hsa-miR-599, hsa-miR-302d-5p, hsa-miR-4432, hsa-miR-5692b, hsa-miR-516a-3p, hsa-miR-889-3p, hsa-miR-8087, hsa-miR-3163, hsa-miR-124-3p, hsa-miR-516b-3p, hsa-miR-5692c, hsa-miR-4477b, hsa-miR-7162-5p, hsa-miR-155-5p, hsa-miR-2115-5p, hsa-miR-7111-3p, hsa-miR-382-3p, hsa-miR-506-3p, hsa-miR-6780a-3p,
hsa-miR-302b-5p, hsa-miR-7975, hsa-miR-6881-3p, hsa-miR-4668-3p, hsa-miR-4753-5p, hsa-miR-7856-5p

microRNA set: tyrosinase activity (GO:0004503)
